GO term: detection of chemical stimulus involved in sensory perception of sweet taste
Species: Sus scrofa
Database: Gene Ontology annotations
Description: The series of events required for a sweet taste stimulus to be received and converted to a molecular signal.
Identifier: GO:0001582
Synonyms: perception of sweet taste, detection of chemical stimulus; perception of sweet taste, sensory transduction of chemical stimulus; sensory detection of chemical stimulus during perception of sweet taste; sensory detection of sweet taste; sensory transduction of chemical stimulus during perception of sweet taste; sensory transduction of sweet taste
Parent terms: is a detection of chemical stimulus involved in sensory perception of taste; part of sensory perception of sweet taste
Aspect: biological process
Evidence codes: IEA electronic annotation

Genes annotated directly (2):
- TAS1R2 (taste 1 receptor member 2): involved in, IEA
- TAS1R3 (taste 1 receptor member 3): involved in, IEA
